Organism: Rattus norvegicus
Source: Reactome, Enrichment Map gene sets
Note: members projected from human orthologs

Genes (8):
Lcn9, Lcn12, Vegp2, Slc27a1, Lcn1, Slc27a6, Slc27a4, Apod

Pathway: Transport of fatty acids
Identifier: R-RNO-804914.1
